Compounds and their targets, Probes & Drugs
Organism: Homo sapiens

PD181365: CYP11B1 (cellular pActivity 6.43); CYP11B2 (cellular pActivity 8.29)
PD178979: CYP11B1 (cellular pActivity 6.51); CYP11B2 (cellular pActivity 6.39)
PD181157: CYP11B1 (cellular pActivity 6.54); CYP11B2 (cellular pActivity 6.13)
CYP19A1/CYP11B2-IN-1: CYP11B1 (cellular pActivity 6.54); CYP11B2 (cellular pActivity 7.54)
PD178943: CYP11B1 (cellular pActivity 6.63); CYP11B2 (cellular pActivity 6.0)
PD178007: CYP11B1 (cellular pActivity 6.69); CYP11B2 (cellular pActivity 5.93)
PD178912: CYP11B1 (cellular pActivity 6.69); CYP11B2 (cellular pActivity 6.09)
PD180764: CYP11B1 (cellular pActivity 6.74); CYP11B2 (cellular pActivity 6.54)
PD180993: CYP11B1 (cellular pActivity 6.82); CYP11B2 (cellular pActivity 8.32)
PD178901: CYP11B1 (cellular pActivity 6.84); CYP11B2 (cellular pActivity 6.44); ADRA2C (cellular pActivity 5.93)
PD178978: CYP11B1 (cellular pActivity 6.89); CYP11B2 (cellular pActivity 6.93)
PD180992: CYP11B1 (cellular pActivity 6.94); CYP11B2 (cellular pActivity 9.1)
PD182699: CYP11B1 (cellular pActivity 7.28); CYP11B2 (cellular pActivity 9.22)
PD178975: CYP11B1 (cellular pActivity 7.5); CYP11B2 (cellular pActivity 8.26)
PD178985: CYP11B1 (cellular pActivity 7.55); CYP11B2 (cellular pActivity 8.77)
PD178977: CYP11B1 (cellular pActivity 7.57); CYP11B2 (cellular pActivity 7.6)
PD178962: CYP11B1 (cellular pActivity 7.6); CYP11B2 (cellular pActivity 8.24)
PD181158: CYP11B1 (cellular pActivity 7.74); CYP11B2 (cellular pActivity 8.21)
PD178991: CYP11B1 (cellular pActivity 7.8); CYP11B2 (cellular pActivity 7.96)
PD178974: CYP11B1 (cellular pActivity 8.24); CYP11B2 (cellular pActivity 8.43)
VICADROSTAT: CYP11B1 (inhibitor; biochemical pActivity 5.33); CYP11B2 (inhibitor; biochemical pActivity 7.8)
DEXFADROSTAT: CYP11B1 (inhibitor; biochemical pActivity 7.06; cellular pActivity 7.41); CYP11B2 (inhibitor; biochemical pActivity 7.97; cellular pActivity 8.22); CYP19A1 (biochemical pActivity 5.87)
VOROZOLE: CYP11B2 (biochemical pActivity 4.92); CYP11B1 (biochemical pActivity 4.02); CYP19A1 (inhibitor; biochemical pActivity 8.86; cellular pActivity 7.45)
PD181422: CYP11B2 (biochemical pActivity 6.22); CYP11B1 (biochemical pActivity 5.2)
PD181731: CYP11B2 (biochemical pActivity 6.48); CYP17A1 (biochemical pActivity 6.24); CYP11B1 (biochemical pActivity 6.38)
PD182649: CYP11B2 (biochemical pActivity 6.53); CYP11B1 (biochemical pActivity 6.68; cellular pActivity 6.69)
PD182468: CYP11B2 (biochemical pActivity 6.64); CYP11B1 (biochemical pActivity 6.33); CYP17A1 (biochemical pActivity 6.12)
PD181187: CYP11B2 (biochemical pActivity 6.97); CYP19A1 (biochemical pActivity 5.33); CYP11B1 (biochemical pActivity 6.12)
PD181203: CYP11B2 (biochemical pActivity 7.1); CYP11B1 (biochemical pActivity 5.63); CYP19A1 (biochemical pActivity 5.15)
PD181202: CYP11B2 (biochemical pActivity 7.14); CYP19A1 (biochemical pActivity 5.39); CYP11B1 (biochemical pActivity 6.57)
PD181208: CYP11B2 (biochemical pActivity 7.58); CYP19A1 (biochemical pActivity 5.25); CYP11B1 (biochemical pActivity 6.1)
PD180760: CYP11B2 (biochemical pActivity 7.85); CYP11B1 (biochemical pActivity 5.54)
PD181175: CYP11B2 (biochemical pActivity 7.89); CYP19A1 (biochemical pActivity 5.43)
PD182650: CYP11B2 (biochemical pActivity 7.92); CYP11B1 (biochemical pActivity 6.09; cellular pActivity 6.09)
PD119613: CYP11B2 (biochemical pActivity 8.1); CYP19A1 (biochemical pActivity 5.17)
PD182025: CYP11B2 (biochemical pActivity 8.1); CYP19A1 (biochemical pActivity 5.77)
BI 689648: CYP11B2 (biochemical pActivity 8.15)
PD181388: CYP11B2 (biochemical pActivity 8.22); CYP19A1 (biochemical pActivity 5.32)
PD182473: CYP11B2 (biochemical pActivity 8.3); CYP19A1 (biochemical pActivity 5.32)
PD182022: CYP11B2 (biochemical pActivity 8.52); CYP19A1 (biochemical pActivity 6.55)
